Compound: retinol
Species: Homo sapiens
Database: DSigDB
Evidence: PubChem bioassay activity

Targets (16):
- TDP1 (tyrosyl-DNA phosphodiesterase 1): Potency 20.5962 uM
- HSPB1 (heat shock protein family B (small) member 1): Ratio Potency (uM) 49.5839 uM; Ratio Potency (uM) 60.1915 uM
- CXCL8 (C-X-C motif chemokine ligand 8): Potency 37.578 uM
- MAPT (microtubule associated protein tau)
- HTT (huntingtin)
- PPARG (peroxisome proliferator activated receptor gamma)
- NR3C1 (nuclear receptor subfamily 3 group C member 1): Potency 55.6341 uM
- NR1I2 (nuclear receptor subfamily 1 group I member 2): Potency 2.8184 uM; Potency 7.0795 uM
- ALDH1A1 (aldehyde dehydrogenase 1 family member A1): Potency 5.9672 uM; Potency 25.1189 uM
- KCNH2 (potassium voltage-gated channel subfamily H member 2): Potency 14.1254 uM
- NFE2L2 (NFE2 like bZIP transcription factor 2): Potency 42.1632 uM; Potency 57.4322 uM; Ratio Potency (uM) 59.6791 uM; Ratio Potency (uM) 61.8773 uM
- AR (androgen receptor): Potency 61.8773 uM; AR Potency (uM) 72.3029 uM
- ESR1 (estrogen receptor 1): Potency 0.9439 uM; Potency 3.1623 uM; Potency 7.7899 uM; Potency 8.4852 uM
- UCHL5 (ubiquitin C-terminal hydrolase L5)
- CYP19A1 (cytochrome P450 family 19 subfamily A member 1): Potency 28.7843 uM
- GRK2 (G protein-coupled receptor kinase 2)
